hexose biosynthetic process (GO:0019319)
Caenorhabditis elegans, WormEnrichr library Coexpression Predicted GO Biological Process 2018

Set type: genes predicted for the term from their co-expression with genes already linked to it

Genes (171):
clp-7, pod-2, etfa-1, F35C8.5, pgm-1, asp-2, haf-4, bcat-1, aldo-1, csq-1, rhr-1, spl-3, kynu-1, gsy-1, gcp-2.1, prdh-1, elo-2, spl-1, nkb-3, T25B9.9, elo-3, itr-1, haao-1, abt-4, wars-1,
C14H10.3, pept-3, epg-3, got-2.2, tpi-1, rack-1, cyp-33C9, nhx-8, erm-1, pcp-1, Y41D4A.4, pmt-1, elo-1, K07E3.4, mlc-2, pph-5, gly-5, abhd-3.1, nspg-6, sptl-1, inx-16, pgk-1, acly-1, acs-1, men-1,
ctsa-3.1, alh-8, kat-1, trak-1, lev-11, oatr-1, apy-1, smp-2, nduf-9, Y47G6A.5, col-42, hpd-1, fat-2, tax-6, abhd-3.2, cyp-34A8, vha-6, F56F10.1, fce-1, asg-2, AC3.5, nkb-1, asp-1, F09E5.3, pde-6,
fbp-1, Y92H12A.2, fshr-1, elo-6, kcc-1, fum-1, gpd-3, ltah-1.2, nep-2, lipl-5, Y7A5A.1, tnt-2, mdh-2, copg-1, pcp-3, bckd-1B, asb-2, eat-6, cpna-1, K12H4.7, kcc-2, bas-1, daf-22, gsnl-1, gba-1,
adt-2, acox-1.4, zipt-2.1, vha-5, catp-7, ace-2, gas-1, rps-4, strt-10, Y32F6A.4, snf-3, act-5, dhcr-24, aagr-1, mca-3, sdha-1, got-1.2, tbc-14, C01B10.3, Y70G10A.3, hphd-1, alp-1, let-754, rps-3, sma-10,
mlc-1, asp-3, tdo-2, ldp-1, srdh-1, pck-2, unc-27, gta-1, ech-7, klf-1, aqp-7, aagr-2, R08F11.1, copb-1, gob-1, C18B2.5, R07E3.1, mdh-1, vha-16, cpl-1, mxl-3, B0395.3, hxk-2, K02F3.2, cpr-4,
cept-1, copa-1, fat-6, pgp-3, rpl-9, gcy-12, gpd-2, ech-5, acl-7, T04A8.7, glna-1, haf-9, B0303.11, asp-5, nuo-5, C37C3.2, tmem-135, sec-23, eelo-2, cpr-5, pmt-2
